DRAP1 (DR1 associated protein 1)
Homo sapiens, TransmiR v3, ChIP-seq

Level 1: binding at a predicted promoter (111):
hsa-mir-5004 hsa-mir-30e hsa-mir-4667 hsa-mir-3142 hsa-mir-1233-2 hsa-mir-10394 hsa-mir-15a hsa-mir-8076 hsa-mir-670 hsa-mir-6821 hsa-mir-3909 hsa-mir-3184 hsa-mir-26b hsa-mir-4755 hsa-mir-26a-1 hsa-mir-4729 hsa-mir-3190 hsa-mir-639 hsa-mir-3180-3 hsa-mir-5693 hsa-mir-197 hsa-mir-548v hsa-mir-374b hsa-mir-153-2 hsa-mir-1914
hsa-mir-6773 hsa-mir-374a hsa-mir-6859-2 hsa-mir-4522 hsa-mir-12127 hsa-mir-618 hsa-mir-5087 hsa-mir-3188 hsa-mir-107 hsa-mir-9898 hsa-mir-3921 hsa-mir-595 hsa-mir-4751 hsa-mir-3180-4 hsa-mir-12119 hsa-mir-647 hsa-mir-9718 hsa-mir-545 hsa-mir-6775 hsa-mir-4793 hsa-mir-4728 hsa-mir-3913-1 hsa-mir-3613 hsa-mir-617 hsa-mir-10392
hsa-mir-3155a hsa-mir-632 hsa-mir-6810 hsa-mir-30c-1 hsa-mir-612 hsa-mir-4429 hsa-mir-12122 hsa-mir-4699 hsa-mir-1271 hsa-mir-4258 hsa-mir-5187 hsa-mir-6511a-2 hsa-mir-3145 hsa-mir-4733 hsa-mir-5787 hsa-mir-7-3 hsa-mir-3198-2 hsa-mir-4690 hsa-mir-5696 hsa-mir-1301 hsa-mir-146a hsa-mir-4503 hsa-mir-6529 hsa-mir-1225 hsa-mir-6889
hsa-mir-103a-1 hsa-mir-4754 hsa-mir-1538 hsa-mir-455 hsa-mir-12136 hsa-mir-483 hsa-mir-3150a hsa-mir-6823 hsa-mir-7-1 hsa-mir-1302-3 hsa-mir-10397 hsa-mir-4726 hsa-mir-16-1 hsa-mir-3680-2 hsa-mir-4779 hsa-mir-7845 hsa-mir-10523 hsa-mir-3180-1 hsa-mir-10393 hsa-mir-26a-2 hsa-mir-6777 hsa-mir-129-2 hsa-mir-5707 hsa-mir-6751 hsa-mir-6730
hsa-mir-4761 hsa-mir-3913-2 hsa-mir-6770-2 hsa-mir-6784 hsa-mir-4521 hsa-mir-421 hsa-mir-33b hsa-mir-3180-5 hsa-mir-4514 hsa-mir-4734 hsa-mir-3180-2

Level 2: binding at a promoter supported by high-throughput data (229):
hsa-mir-6862-1 hsa-mir-1236 hsa-mir-4651 hsa-mir-2909 hsa-mir-3153 hsa-mir-6886 hsa-mir-6852 hsa-mir-3181 hsa-mir-593 hsa-mir-1343 hsa-mir-6785 hsa-mir-92a-1 hsa-mir-643 hsa-mir-3189 hsa-mir-6749 hsa-mir-6779 hsa-mir-5591 hsa-mir-7109 hsa-mir-1289-1 hsa-mir-4312 hsa-mir-148b hsa-mir-3193 hsa-mir-7704 hsa-mir-877 hsa-mir-581
hsa-mir-3144 hsa-mir-3115 hsa-mir-4676 hsa-mir-548at hsa-mir-4680 hsa-mir-6506 hsa-mir-6824 hsa-mir-554 hsa-mir-6814 hsa-mir-7114 hsa-mir-4727 hsa-mir-7111 hsa-mir-19b-1 hsa-mir-4782 hsa-mir-3651 hsa-mir-21 hsa-mir-6848 hsa-mir-194-2 hsa-mir-5690 hsa-mir-5088 hsa-mir-6770-1 hsa-mir-6850 hsa-mir-18a hsa-mir-1255b-2 hsa-mir-4485
hsa-mir-222 hsa-mir-6770-3 hsa-mir-4775 hsa-mir-3652 hsa-mir-5588 hsa-mir-3655 hsa-mir-4434 hsa-mir-17 hsa-mir-6806 hsa-mir-7705 hsa-mir-6832 hsa-mir-6079 hsa-mir-1244-1 hsa-mir-630 hsa-mir-1180 hsa-mir-6862-2 hsa-mir-548o-2 hsa-mir-6805 hsa-mir-5094 hsa-mir-4504 hsa-mir-191 hsa-mir-6797 hsa-mir-2110 hsa-mir-590 hsa-mir-664a
hsa-mir-6825 hsa-mir-4449 hsa-mir-1254-1 hsa-mir-6747 hsa-mir-7703 hsa-mir-6759 hsa-mir-6853 hsa-mir-320a hsa-mir-6514 hsa-mir-3614 hsa-mir-8066 hsa-mir-6881 hsa-mir-6743 hsa-mir-4470 hsa-mir-5089 hsa-mir-629 hsa-mir-4644 hsa-mir-3064 hsa-mir-6851 hsa-mir-586 hsa-mir-4515 hsa-mir-4441 hsa-mir-4691 hsa-mir-6758 hsa-mir-6511b-2
hsa-mir-6511a-1 hsa-mir-6804 hsa-mir-6866 hsa-mir-940 hsa-mir-6807 hsa-mir-4523 hsa-mir-4646 hsa-mir-3646 hsa-mir-3199-2 hsa-mir-623 hsa-mir-3146 hsa-mir-2276 hsa-mir-6829 hsa-mir-3133 hsa-mir-640 hsa-mir-491 hsa-mir-5009 hsa-mir-103a-2 hsa-mir-3662 hsa-mir-4308 hsa-mir-484 hsa-mir-1291 hsa-mir-1276 hsa-mir-6501 hsa-mir-6515
hsa-mir-1178 hsa-mir-762 hsa-mir-6817 hsa-mir-5010 hsa-let-7g hsa-mir-218-1 hsa-mir-4800 hsa-mir-301a hsa-mir-4511 hsa-mir-6750 hsa-mir-6890 hsa-mir-6766 hsa-mir-3656 hsa-mir-6511b-1 hsa-mir-6778 hsa-mir-1304 hsa-mir-3917 hsa-mir-423 hsa-mir-221 hsa-mir-6803 hsa-mir-1302-4 hsa-mir-2116 hsa-mir-6868 hsa-mir-6861 hsa-mir-499a
hsa-mir-6786 hsa-mir-5582 hsa-mir-4742 hsa-mir-636 hsa-mir-3607 hsa-mir-1248 hsa-mir-192 hsa-mir-4721 hsa-mir-6783 hsa-mir-6855 hsa-mir-454 hsa-mir-4745 hsa-mir-3130-2 hsa-mir-6819 hsa-mir-1287 hsa-mir-33a hsa-mir-6516 hsa-mir-6802 hsa-mir-635 hsa-mir-6870 hsa-mir-4639 hsa-mir-4672 hsa-mir-4315-1 hsa-mir-4444-1 hsa-mir-4642
hsa-mir-591 hsa-mir-4720 hsa-mir-5001 hsa-mir-3944 hsa-mir-375 hsa-mir-644a hsa-mir-6843 hsa-mir-3680-1 hsa-mir-3615 hsa-mir-4448 hsa-mir-1292 hsa-mir-4479 hsa-mir-7976 hsa-mir-3912 hsa-mir-19a hsa-mir-4315-2 hsa-mir-20a hsa-mir-624 hsa-mir-4440 hsa-mir-5047 hsa-mir-6809 hsa-mir-3179-4 hsa-mir-4771-2 hsa-mir-6798 hsa-mir-2467
hsa-mir-3179-1 hsa-mir-2355 hsa-mir-1307 hsa-mir-6787 hsa-mir-1288 hsa-mir-6762 hsa-mir-558 hsa-mir-6840 hsa-mir-6835 hsa-mir-6812 hsa-mir-1469 hsa-mir-553 hsa-mir-6732 hsa-mir-616 hsa-mir-1278 hsa-mir-5687 hsa-mir-933 hsa-mir-4653 hsa-mir-5697 hsa-mir-7113 hsa-mir-1825 hsa-mir-452 hsa-mir-3677 hsa-mir-4459 hsa-mir-1255a
hsa-mir-224 hsa-mir-425 hsa-mir-4648 hsa-mir-6728
